Organism: Homo sapiens
Source: miEAA, miRWalk GO mature

microRNAs (32):
- hsa-let-7a-5p
- hsa-miR-10a-5p
- hsa-miR-122-5p
- hsa-miR-124-3p
- hsa-miR-145-5p
- hsa-miR-146a-5p
- hsa-miR-146b-5p
- hsa-miR-155-5p
- hsa-miR-15a-5p
- hsa-miR-16-5p
- hsa-miR-183-5p
- hsa-miR-193b-3p
- hsa-miR-21-5p
- hsa-miR-210-3p
- hsa-miR-218-5p
- hsa-miR-26b-5p
- hsa-miR-30e-5p
- hsa-miR-320a-3p
- hsa-miR-324-5p
- hsa-miR-335-5p
- hsa-miR-339-5p
- hsa-miR-33a-5p
- hsa-miR-373-3p
- hsa-miR-375-3p
- hsa-miR-562
- hsa-miR-7-5p
- hsa-miR-744-5p
- hsa-miR-769-5p
- hsa-miR-9-5p
- hsa-miR-92a-3p
- hsa-miR-93-3p
- hsa-miR-96-5p

microRNA set: GO0031293 membrane protein intracellular domain proteolysis
